Organism: Mus musculus
Source: Gene Ontology annotations
Aspect: molecular function
Evidence codes: EXP inferred from experiment; IBA biological aspect of ancestor; IEA electronic annotation; IMP mutant phenotype; ISO sequence orthology; ISS sequence or structural similarity

Genes annotated directly (2):
- Grk1: enables, EXP PMID:10097103; IMP (has input Opn1sw; has input Opn1mw) PMID:12853434; IEA; ISS; 2 more
- Grk4: enables, ISO

GO term: rhodopsin kinase activity
Catalysis of the reaction: ATP + rhodopsin = ADP + phosphorhodopsin.
Identifier: GO:0050254
Synonyms: rhodopsin kinase (phosphorylating) activity
Parent terms: is a G protein-coupled receptor kinase activity
